# PMC9685809-DataSheet 2.pdf-36-ATR ATR

Organism: Homo sapiens
Source: Enrichr library Rummagene kinases
Set type: gene sets mined from supplementary tables of open-access papers
Resource: https://rummagene.com/

Genes (38):
- PIK3C3 (phosphatidylinositol 3-kinase catalytic subunit type 3)
- IFNA21 (interferon alpha 21)
- NTRK1 (neurotrophic receptor tyrosine kinase 1)
- RECQL4 (RecQ like helicase 4)
- FLCN (folliculin)
- PTEN (phosphatase and tensin homolog)
- MSH6 (mutS homolog 6)
- STAG2 (STAG2 cohesin complex component)
- IFNA13 (interferon alpha 13)
- WRN (WRN RecQ like helicase)
- BRCA1 (BRCA1 DNA repair associated)
- DOT1L (DOT1 like histone lysine methyltransferase)
- IFNA17 (interferon alpha 17)
- IFNA16 (interferon alpha 16)
- TSHR (thyroid stimulating hormone receptor)
- NF1 (neurofibromin 1)
- POLH (DNA polymerase eta)
- JARID2 (jumonji and AT-rich interaction domain containing 2)
- PRDM1 (PR/SET domain 1)
- IFNA2 (interferon alpha 2)
- PTCH1 (patched 1)
- GRIN2A (glutamate ionotropic receptor NMDA type subunit 2A)
- IFNA8 (interferon alpha 8)
- IFNA7 (interferon alpha 7)
- IFNA10 (interferon alpha 10)
- PREX2 (phosphatidylinositol-3,4,5-trisphosphate dependent Rac exchange factor 2)
- IFNA14 (interferon alpha 14)
- IFNA5 (interferon alpha 5)
- IFNA1 (interferon alpha 1)
- DAXX (death domain associated protein)
- CHD8 (chromodomain helicase DNA binding protein 8)
- LRP1B (LDL receptor related protein 1B)
- IFNA6 (interferon alpha 6)
- ERCC4 (ERCC excision repair 4, endonuclease catalytic subunit)
- PALB2 (partner and localizer of BRCA2)
- IFNA4 (interferon alpha 4)
- PLK1 (polo like kinase 1)
- IL7R (interleukin 7 receptor)

Study: PMC9685809
